Cppaaap
Caenorhabditis elegans, WormBase anatomy annotations

Embryonic cell of pedigree Cppaaap.

Identifier: WBbt:0006301
Parent terms: is a body wall muscle cell from C lineage; is a embryonic cell; is a VLR

Genes expressed here (3):
- hcp-3 (Histone H3-like centromeric protein hcp-3): uncertain, WBPaper00005281
- hlh-1 (Myoblast determination protein 1 homolog): WBPaper00001358; WBPaper00002044
- pha-1 (F-box domain-containing protein;FTH domain-containing protein): WBPaper00002047
